Set: GOBP_REGULATION_OF_ORGANELLE_ASSEMBLY
Species: Mus musculus
Database: MSigDB 2026.2.Mm, GO biological process
Description: regulation of organelle assembly
Exact source: GO:1902115

Members (249):
Abi3, Abi3bp, Abl1, Adamts16, Akt1, Alms1, Arf4, Arhgap35, Arhgef9, Atg2a, Atg3, Atg5, Atg7, Atm, Atmin, Bbs4, Becn1, C9orf72, Caprin1, Caskin1, Cav3, Cbln1, Ccdc15, Ccdc88a, Ccp110,
Ccsap, Cdk10, Cdk5rap2, Cdkl1, Cdkl5, Cep120, Cep128, Cep135, Cep192, Cep295, Cep295nl, Cep76, Cep97, Chek2, Chmp1a, Chmp1b, Chmp2a, Chmp2b, Chmp3, Chmp4c, Chmp5, Chmp6, Chmp7, Cnot1, Cnot2,
Cnot6, Cnot6l, Cntrob, Cpap, Cript, Crocc, Cul3, Cyld, D7Ertd443e, Dcdc2a, Dnm2, Drg1, Dync1h1, Dync2li1, Dynll1, Dynlt2b, Dzip1, Eef1a2, Efnb1, Ehmt2, Elapor1, Eml3, Entr1, Ephb2, Evi5l,
Ezr, Fez1, Fez2, Fgfr1, Fuz, G3bp1, Gap43, Gdi2, Gpsm2, Grid2, Gsk3b, Hap1, Hif1a, Hnrnpu, Hsf1, Hspa1a, Hspa1b, Htt, Ift140, Ift20, Ift46, Ift88, Igf2bp1, Il1rap, Intu,
Iqsec2, Kat2a, Kat2b, Kctd10, Kctd17, Kif24, Lats1, Lima1, Limk2, Lpar1, Lrfn1, Lrfn4, Lrrc4b, Lrrk2, Lrrtm1, Lrrtm2, Lrsam1, Luzp1, Mak, Mapk15, Marchf7, Mark4, Mcidas, Mdm1, Mfn2,
Mir129-2, Mns1, Moap1, Mphosph9, Msn, Mtm1, Mtmr3, Mtor, Nat9, Nbdy, Nf2, Nlgn1, Noto, Npm1, Nptxr, Nrxn1, Numa1, Nup62, Nupr1, Odad3, Odf2, Odf2l, Pan2, Pan3, Patl2,
Pdcd6ip, Phf23, Pikfyve, Pink1, Pip4k2a, Pip4k2b, Pip4k2c, Plk1, Plk2, Plk4, Poc1b, Ppp1r35, Pqbp1, Prickle1, Prickle2, Prkaa1, Prkaa2, Ptk2b, Ptprd, Ptprs, Rab10, Rab11a, Rab11b, Rab11fip3, Rab1b,
Rab29, Rab3gap1, Rab3gap2, Rabep2, Rabl3, Ralb, Rbm14, Rbx1, Rcc1, Rdx, Ripor2, Rnf186, Rnf4, Rnf5, Rp1, Sass6, Saxo1, Scfd1, Sdc1, Sdc4, Sdcbp, Sdccag8, Sec22b, Senp6, Septin9,
Sh3glb1, Sipa1l1, Smad4, Smcr8, Snx18, Snx30, Snx4, Snx7, Spag5, Spice1, Sptbn2, Stam, Stil, Stx18, Styxl1, Syne1, Syne2, Tapt1, Tbc1d12, Tbc1d14, Tbc1d30, Tbc1d7, Tchp, Tesk1, Tmem216,
Tmem39a, Tmem67, Tpr, Trappc12, Trim32, Trim37, Tsg101, Ttbk2, Ubap2l, Ubqln2, Ulk1, Usp10, Usp33, Usp9x, Vps11, Vps4b, Wdpcp, Wdr44, Wdr45, Wipi1, Wnt5a, Wrap73, Yap1, Zmynd10
